# telomere maintenance

Organism: Xenopus laevis
Source: Gene Ontology annotations
Aspect: biological process
Evidence codes: IEA electronic annotation; ISS sequence or structural similarity

Any process that contributes to the maintenance of proper telomeric length and structure by affecting and monitoring the activity of telomeric proteins, the length of telomeric DNA and the replication and repair of the DNA. These processes includes those that shorten, lengthen, replicate and repair the telomeric DNA sequences.

Genes annotated directly (4):
- nbn.L (nibrin L homeolog): acts upstream of or within, IEA; ISS
- nhej1.S (non-homologous end joining factor 1 S homeolog): acts upstream of or within, ISS
- rpa2.L (replication protein A2 L homeolog): acts upstream of or within, ISS
- rpa2.S (replication protein A2 S homeolog): acts upstream of or within, ISS

Genes annotated directly: acts upstream of or within, IEA (16):
xrcc5.L, pif1.L, wrn.L, terf2ip.L, acd.L, rad50.S, terf2.L, xrcc6.L, rad50.L, terf1.L, tert.L, ercc1.L, rtel1.L, acd.S, terf2.S, pot1.L

Further genes annotated to more specific terms (10):
dclre1b.L, hmbox1.L, hmbox1.S, nsmce2.L, slx1a.L, slx4.L, smc5.S, smc6.L, stn1.S, tinf2.L

Identifier: GO:0000723
Parent terms: is a DNA metabolic process; is a telomere organization
Child terms with annotated genes: telomere maintenance via recombination (3); telomere maintenance via telomere lengthening (6); telomere capping (8); telomere maintenance in response to DNA damage (4); telomere maintenance via telomere trimming (2)
